deadenylation-independent decapping of nuclear-transcribed mRNA
Sus scrofa, Gene Ontology annotations

Cleavage of the 5'-cap of a nuclear-transcribed mRNA that is independent of poly(A) tail shortening.

Identifier: GO:0031087
Synonyms: deadenylylation-independent decapping
Parent terms: is a mRNA methylguanosine-cap decapping; part of nuclear-transcribed mRNA catabolic process, deadenylation-independent decay
Aspect: biological process
Evidence codes: IBA biological aspect of ancestor; IEA electronic annotation

Genes annotated directly (4):
- DCP1A (decapping mRNA 1A): involved in, IBA
- DCP1B (decapping mRNA 1B): involved in, IBA
- EDC3 (enhancer of mRNA decapping 3): involved in, IEA; IBA
- EDC4 (enhancer of mRNA decapping 4): involved in, IEA; IBA
